Stomach carcinoma
Homo sapiens, Enrichr library Rare Diseases GeneRIF ARCHS4 Predictions

Set type: genes associated with a disease
Resource: https://www.ncbi.nlm.nih.gov/gene/about-generif

Genes (200):
TRIM25, CEBPB, TFE3, ATXN2L, TPM4, RRBP1, ABCC1, UPF1, KDM2A, PIEZO1, PBX2, RELB, FURIN, FBRS, ARAP1, STK24, MAPKAPK2, NCOR2, GNB1, NFKB2, AKT1, KHSRP, HDLBP, BLTP2, ICAM1,
CARM1, APH1A, ANKRD52, ACTN4, TM9SF3, INTS1, PACSIN2, INF2, PPP6R1, SUPT6H, PLAUR, RNF19B, MYOF, TJP2, TMEM63B, TMEM127, HTT, TNIP1, SRC, CIC, USP12, SEC16A, IGF2R, HNRNPL, FLNA,
SLC39A7, RAB35, TNFAIP2, DLST, TRIP10, PIM3, SMG5, PTPN1, PTBP1, CNOT12, TRRAP, ZNF710, ATXN7L3, FAM120A, SNX9, SRRM2, PHRF1, ZC3H12A, TRAF1, MYO9B, ISY1-RAB43, NIBAN2, MYO1C, PCNX3, HNRNPUL1,
NFKB1, KHNYN, ZDHHC5, CHMP4B, PLCB3, PPARD, SBNO2, MINK1, GNB2, NOTCH2, HELZ2, MAN2B1, PATL1, NUCB1, TBC1D2B, ERGIC1, SP1, MGAT4B, ARHGEF11, NACC1, MAFG, ARHGAP31, MYO1E, PFKFB3, ANXA11,
DENND5A, REXO1, NFE2L1, SLC4A2, STAT6, ZC3H7B, SCAF1, PICALM, BCL9L, DHX38, SRCAP, CYFIP1, VASP, DOT1L, TEP1, LASP1, UBE2Z, SQOR, CTNND1, SPSB1, BCL3, RIPK1, GANAB, CANT1, SEPTIN9,
UBR4, BAG6, NDST1, EHD1, ABL1, GAK, TGOLN2, HUWE1, INPPL1, SEC61A1, FLII, ELF4, CMTR1, RNF145, TRAPPC10, TICAM1, CTDSP2, SDF4, GRAMD1A, ACIN1, MOGS, PLXNB2, MYH9, RAB5C, EHBP1L1,
MGAT1, B4GALT5, CHPF2, IL13RA1, METRNL, OGFR, CAPN2, GATAD2A, KDM5C, N4BP1, NOP9, IER3, CTNNA1, RAD23B, GPR107, MMP14, ANAPC2, SZRD1, EIF4G1, DVL3, TMBIM1, CCAR2, PRRC2A, ARHGEF2, LAMP1,
PLEKHM2, LRRC59, U2AF2, RAPGEF1, PI4K2B, ERF, TRIP12, GRINA, CDC42BPB, MLEC, FOSL2, ADAR, UBP1, MVP, LRP10, ATP13A3, SURF4, TAOK2, TLN1, PNPLA6, CAPNS1, DNM2, SOCS3, ACTR2, WDR1
